GO term: metanephric smooth muscle tissue development
Species: Gallus gallus
Database: Gene Ontology annotations
Description: The process whose specific outcome is the progression of smooth muscle in the metanephros over time, from its formation to the mature structure.
Identifier: GO:0072208
Parent terms: is a kidney smooth muscle tissue development; part of metanephros development
Aspect: biological process
Evidence codes: IEA electronic annotation

Genes annotated directly (1):
- OSR1 (odd-skipped related transciption factor 1): involved in, IEA
